Organism: Homo sapiens
Source: Rat Genome Database disease ontology annotations
Evidence codes: IAGP association of genotype and phenotype

Genes annotated directly (1):
- MAGT1 (magnesium transporter 1): IAGP from OMIM; IAGP from ClinVar PMID:18455129; IAGP from ClinVar PMID:24550228; 2 more

Disease: congenital disorder of glycosylation Icc
A congenital disorder of glycosylation type I characterized by developmental delay, impaired intellectual development, and mild facial dysmorphism associated with abnormal serum transferrin isoelectic focusing consistent with a type 1 pattern that has material basis in hemizygous mutation in the MAGT1 gene on chromosome Xq21.1.
Identifier: DOID:0111839
Synonyms: CDG1CC; congenital disorder of glycosylation type 1cc; congenital disorder of glycosylation type Icc
Parent terms: is a congenital disorder of glycosylation type I; is a X-linked recessive disease
